# TNF (tumor necrosis factor)

Organism: Homo sapiens
Source: TransmiR v3, literature

Activated microRNAs (8):
- hsa-mir-9: PMID 19289835
- hsa-let-7f-1: PMID 26378151
- hsa-let-7a-1: PMID 26378151
- hsa-mir-31: PMID 19949084
- hsa-mir-146b: PMID 24428800
- hsa-mir-203: PMID 24971753
- hsa-let-7d: PMID 26378151
- hsa-mir-17: feedback loop; PMID 19949084

Repressed microRNAs (2):
- hsa-mir-181b-1: PMID 24954507
- hsa-mir-181a-1: PMID 24954507
